microRNA set: Wnt signaling pathway
Species: Homo sapiens
Database: miEAA, miRPathDB GO Biological process mature

microRNAs (67):
hsa-miR-744-5p hsa-miR-574-3p hsa-miR-19b-3p hsa-miR-200a-3p hsa-miR-153-3p hsa-miR-182-5p hsa-miR-101-3p hsa-miR-29b-3p hsa-miR-199a-5p hsa-miR-16-5p hsa-miR-34c-3p hsa-miR-5692a hsa-miR-103a-3p hsa-miR-324-5p hsa-miR-200c-3p hsa-miR-424-5p hsa-miR-491-5p hsa-miR-19a-3p hsa-miR-152-3p hsa-miR-34a-3p hsa-miR-30c-5p hsa-miR-493-3p hsa-miR-195-5p hsa-miR-451a hsa-miR-212-3p
hsa-miR-27a-3p hsa-miR-15a-5p hsa-miR-503-5p hsa-miR-218-5p hsa-miR-583 hsa-miR-124-3p hsa-miR-222-3p hsa-miR-3150a-3p hsa-miR-26a-5p hsa-miR-221-3p hsa-miR-21-5p hsa-miR-29c-3p hsa-miR-138-5p hsa-miR-130b-3p hsa-miR-4272 hsa-miR-6825-5p hsa-miR-96-5p hsa-miR-130a-3p hsa-miR-31-5p hsa-miR-6763-5p hsa-miR-646 hsa-miR-29a-3p hsa-miR-125b-5p hsa-miR-497-5p hsa-miR-140-5p
hsa-miR-183-5p hsa-miR-624-3p hsa-miR-18a-5p hsa-miR-301b-3p hsa-miR-107 hsa-miR-9-5p hsa-miR-1271-5p hsa-miR-206 hsa-miR-6838-5p hsa-miR-99a-5p hsa-miR-132-3p hsa-miR-185-5p hsa-miR-15b-5p hsa-miR-320c hsa-miR-4700-5p hsa-miR-3151-5p hsa-miR-145-5p
